# G27391WQ

Organism: Homo sapiens
Source: Enrichr library GlyGen Glycosylated Proteins 2022
Set type: proteins carrying a glycan
Resource: https://www.glygen.org/

Genes (29):
CD14, LRP2, MUC1, LPA, ANPEP, HBB, ITIH2, ITIH4, ADGRF5, AHSG, APOF, VCAN, NUCB1, CSPG4, NID2, COL18A1, COL14A1, AGRN, PRKCSH, PLG, SPP1, DNAH11, F5, LAMP1, COL5A1,
EFEMP1, PHLPP1, GRIA1, HPX
